# macropinocytosis (GO:0044351)

Organism: Mus musculus
Source: miEAA, GO Annotations indirect mature

microRNAs (4):
mmu-miR-34b-5p, mmu-miR-124-3p, mmu-miR-340-5p, mmu-miR-15a-5p
